# GO1900103 positive regulation of endoplasmic reticulum unfolded protein response

Organism: Homo sapiens
Source: miEAA, miRWalk GO mature

microRNAs (18):
hsa-miR-93-5p, hsa-miR-122-5p, hsa-miR-125a-5p, hsa-miR-1-3p, hsa-miR-625-3p, hsa-miR-365a-3p, hsa-miR-127-3p, hsa-miR-296-5p, hsa-miR-125b-5p, hsa-miR-148b-3p, hsa-miR-30a-5p, hsa-miR-214-3p, hsa-miR-320a-3p, hsa-miR-375-3p, hsa-miR-504-5p, hsa-miR-92a-3p, hsa-miR-124-3p, hsa-let-7a-5p
